AT1G77200 (part 2 of 2)
Arabidopsis thaliana, AGRIS AtRegNet

DAP-seq targets, PMID 27203113, continued:
RSL1, AT1G78850, NSH3, AT3G60965, AT2G21045, OFP7, MSBP1, AT1G14680, AT5G19670, AGL77, AT3G25805, GLP10, RCD1, MEI1, GSA1, AT4G24790, ATG8C, IQD3, BRH1, AT1G12500, ATA1, LDL1, CSLC04, AT1G28281, AT1G62970,
AT5G48770, ATHB13, WRKY6, AT2G43590, AT4G39838, CAMBP25, AT5G28642, RECQL2, ALN, AVA-P4, SPL12, VAB2, GLK2, KCO5, SMT2, AT3G15115, AT5G49580, AT2G46580, PFK7, AT3G54390, AT3G41761, GUS2, PG2, AGC2-1, AT5G41494,
MENG, AT1G08870, ASL5, AKR4C10, AT1G76640, AT5G24010, AT5G41401, AT4G13990, AT1G69572, AT1G76185, FLA13, AT5G37480, AT1G53180, AT3G11620, IMPA-1, AT3G55940, ATM, AT5G15400, AT5G26730, MYB51, ARF17, NANA, MYB73, AT1G80140, WAG1,
QUA3, AT1G15370, AT4G10895, AT4G14240, PAP25, AT3G15860, AT1G04910, MAPKKK18, AT2G27160, AT4G38760, AT5G10410, AT4G04760, AT4G37445, SNOR77, AT3G44970, AT1G60545, AT2G20030, AT1G57650, VRN1, AHG1, ALC, GLE1, AT1G42480, AT5G16010, COQ3,
PP2-B15, AT1G20823, STN8, CHX21, AT2G46850, CIPK4, AT5G02870, MIR406, AT1G55680, TSB2, AT1G25370, RD21A, AT4G11570, BGAL2, AT5G15040, AT5G37470, AT3G57310, NAC019, CIPK15, CK1, AT1G62981, RIP4, AT5G04550, AT1G71690, UBC9,
AT1G55928, AT3G26530, CRF3, SAUR28, CYP705A23, SRO5, RLM3, AT2G32150, AT1G07870, AT2G25330, AT5G46195, AT2G16230, GSTT2, AT1G69580, ABCG5, NPX1, WRKY58, KEA1, PFA-DSP2, AT1G28685, AT5G04960, AGL67, SYD, SADHU7-1, ARA12,
AT1G31710, NLP7, AT4G09150, AT1G11770, AT4G14622, AT4G32800, SFGH, NPC2, HPR3, AT4G15475, TMT2, EXO70H3, AT4G18660, AT5G42405, AT5G54300, TT4, AT1G30800, TPPG, EMB2730, GLCAK, AT5G57391, OEP7, DPBF2, AT3G58640, AT1G18360,
AT3G61420, LRP1, AT2G18670, AT5G01250, AT2G46170, AT1G80750, ABCF1, AT2G18890, AT5G44630, AT4G13840, GSL04, GDPD4, AT5G16210, HB33, ARA-2, AT4G02540, AT5G59670, AT2G35945, AT1G68360, AT2G42425, AT1G22065, RHA1, AT3G05100, AIRP2, AT2G48090,
TIP, TGG3, AT5G14540, STL2P, KT2, PMEPCRF, PAP1, AT3G51190, AT1G32928, AT3G01570, AT5G39090, RABG3B, AT5G06330, SRS6, AT1G49390, AT4G39810, UDG4, AT2G41890, PMP, AT1G32290, AT4G31020, CYP78A10, CYP71A20, AT5G14230, AT1G63040,
AT2G33690, MES4, AT1G13930, AT2G37950, AGL15, AT2G14200, AT4G31115, AT4G34670, MYB305, AT5G49220, ELF7, AT1G03270, AT3G15940, RWA1, AAP5, AT4G23271, COX6B, AT3G01930, MCM8, BEE2, AT2G45870, AT4G24310, AT5G01881, SCAMP2, AT5G38460,
ADL6, TIR1, AT1G18440, AT4G16024, AT1G68820, AT3G58360, PLP9, AT1G22610, AT2G39710, ZFP4, CHX24, AT4G08800, AT3G28310, FER, AT5G48730, AT1G76020, AT3G03440, AT5G42840, AT4G14360, AT2G32291, AT2G28480, MSR1, ATGP4, AT5G15940, AT4G30250,
AT5G59100, AT1G71865, AT1G01930, AT3G06640, AT5G23955, RUP2, AT4G18282, COBL5, AT4G12290, AT5G62930, AT3G09540, AT4G13120, AT1G74680, GAMT1, CLT2, LAC10, SEC15A, TBL28, AT5G66816, AT2G35260, ENODL14, AT1G01630, AT4G36700, NAC075, AT4G06700,
AT3G03500, AT1G27200, AT5G46080, AT5G18360, NDL3, AT5G02021, PME61, AT5G49440, PSBO1, AT1G78450, AT3G50390, AT3G28200, AT4G26550, AT1G28600, AT2G14080, TGA1, JMJD5, AT5G14360, PLAT3, AT1G11850, AT2G45610, AT4G17760, CYP82G1, AT4G03823, CRK32,
CLPC1, PAP8, AT4G33960, AT2G38000, AT5G17460, TCP14, TRM14, AT2G46930, PRMT11, AT5G41320, AT5G48780, LECRKA4.1, AT2G29970, TRM11, AT5G55100, AT3G06880, SVL2, AT2G35345, AT5G03130, AT4G27585, AT3G15630, EXP3, ZFP7, TPS10, AT3G20390,
AT1G77880, LPLAT1, AT5G41670, AT3G44080, WRKY40, UBC4, AT1G75860, PIF4, AT2G16210, AT4G18570, AT3G06770, RHON1, GRF5, AT5G01849, MGP4, AT3G63340, AT5G51500, RDUF2, LSH10, AT1G16840, AT1G53060, ATECP31, AT5G02430, TLP8, PKp3,
ST2A, AT3G15200, AT3G59940, AT1G31319, AT3G16800, AT5G17540, ABCG29, TTN1, DAU2, AT1G30130, AT1G15030, TPS03, AT2G19660, AT1G61850, AT4G18030, AT1G72125, DRP5A, DOF1, ERF4, AT2G35859, 4CL8, AT2G28220, AT1G76610, AT5G10946, AT4G21192,
AT2G24545, AT5G51910, AT3G03852, AT5G41950, EDA18, AT3G48745, AT3G30841, C/VIF1, AT5G44820, MSR2, AT5G53270, AT1G64035, SS2, PUB26, PTAC13, AT5G66940, AT5G41580, AT5G42660, ATK3, AT4G39345, FBP7, ERF11, AT5G54630, AXS2, MEE21,
FBD1, AT5G43440, PRA1.G1, AT3G10440, AT2G27060, AT5G11570, AT3G28980, AT3G48510, AT5G43400, AT2G43440, SNF7.1, AT2G15345, TTL1, AT1G23074, SSL3, AT3G25870, 3xHMG-box2, AT3G24850, MSS3, AT1G26730, Plsp2A, ROPGEF4, AT4G35985, AT1G07901, AT3G17712,
AT1G07200, AT4G33070, RAB1C, AT3G23300, KAK, SSL2, AT1G29240, GID1A, AT1G01300, SRF5, AT1G11608, MYB25, CYP705A18, AT3G29776, NF-YB3, LecRK-I.9, PPa4, RLK, MOT2, AT5G27247, AT3G28193, AT1G10350, ROPGAP3, AT1G54420, AT1G79529,
AT1G72510, HBP5, PK1, AT1G31150, AT5G19100, EXPB3, HTB2, PMAT2, CAM5, AT2G05500, AT3G50650, PAB6, RAP2.10, AT5G13970, CINV2, AT4G26470, GAMMA-TIP, AT1G69150, LACS3, P5CS2, AT3G18310, TBL16, ERF7, AT3G09385, PHR1,
AT1G78820, AT5G55855, AT5G43822, AT1G77280, AT4G39600, AT1G33530, AT3G47875, AT5G05190, LCR55, AT2G22795, CIA2, GATL3, NIA2, AT1G06170, AT1G50954, AGP26, AT2G42290, AT5G13030, AT2G45120, AHL18, AGP17, AT3G27130, STOMAGEN, AT2G04790, CAM4,
UNE7, AT1G33970, MUM4, AT5G47290, MEE27, AT3G22810, AT1G26100, AT5G41190, CYP94D1, ERD2, AT3G15470, AT1G55604, AT2G18010, TAS3b, AT1G16080, AT2G46520, ABCI19, MAP65-9, AT3G51950, PLA-I{beta]2, AT5G63190, QKY, G18E, AT3G43520, GL3,
AT3G10760, AT2G46490, RAP2.9, INVH, GH9B8, XXT3, EXPB1, AT2G19460, PERK4, AT4G22160, AT1G66760, EMB3010, AT2G38710, mtLPD2, AT5G09430, AT3G20650, NAGK, AT5G66053, SAUR21, VPS24.2, HCF152, AT1G25400, RLK902, AT2G13274, SGP2,
TIP3;1, AT5G53486, ERF9, AT5G05550, AT5G57080, MIR398a, AT5G64640, AT1G21790, RAP2.1, REV, CSLA02, AT3G02900, CIP8, AT3G21620, MIR169b, AT5G19350, TBL23, EXL4, AT5G14050, AT3G60420, AT2G29620, BEH1, CYP78A6, UMAMIT28, BLH8,
cycp3;1, AT4G12432, GAUT15, AT2G15765, AT2G35850, CLC-D, TPPH, AT4G38401, ABCB17, LBD11, AT2G46300, AT5G36900, UTR1, AT1G51610, AT5G27715, AT5G56880, AT5G01200, AT2G39360, CLC-C, AT1G30757, AUG1, SPL1, AT2G01990, AT3G55350, emb2731,
ATK2, AT5G60615, AT3G50665, AT5G60430, PYR1, AT4G32860, AT4G20840, AT5G51670, GATA11, UXS1, AT5G23430, CSLC5, AT1G13640, WRKY45, SNRK2.3, AT1G15825, AT5G03660, WOX11, AT1G55840, AT4G33940, AT5G61880, PAB8, AT1G64760, AT2G46915, AT4G31030,
AT2G25737, ATL5, NCED3, AT3G13594, AT5G27900, AT1G33600, PERK10, AT5G59305, AT2G42990, AT5G02450, EMB1467, AT5G05300, AT2G14220, AT1G77010, PYL12, Hop2, SWEET9, PI4K GAMMA 7, AT2G46380, HAL3A, AT2G19630, CEV1, HON4, AT1G20970, SUS3,
AGL20, CLPS3, CAT4, AT5G41760, AT5G55330, AT3G03580, AT5G18980, AT2G41170, MAPKKK14, CYT1, AT3G30250, AT4G08949, AT4G27620, ANX2, AT5G24820, UMAMIT45, HVA22E, AT1G69760, AT1G48860, AT2G04280, AT1G51090, AT5G04970, AT4G28550, NUA, VHA-A,
AT3G61829, AT4G21323, EB1a, MSL4, AT4G27220, ENODL2, AT1G03022, DL1E, PDLP3, AT3G13140, AT3G04550, PDF1.5, AT4G18530, GAUT1, CAX7, RIBA2, STP1, PIL5, ABCB22, AT1G30700, UBC10, AT2G35580, AT5G61350, VHA-A1, AT5G14240,
AT4G08850, AT5G10130, AT1G04560, VIP2, AT1G72120, G6PD5, AT1G05140, AT1G77780, XRCC3, PLDBETA1, AT2G04810, EXT3, emb1473, AT3G42150, XTH7, XXT5, AT4G16146, KEA6, GLOX1, AT3G61900, GCR1, AT1G70150, AT5G57120, CEL5, AT1G77600,
AT5G13590, BOR5, AT5G41900, FTSZ1-1, ATHAL3B, IRT2, RAB8C, TPPE, NAC069, AT3G17720, AT1G62935, MTO1, AT1G12411, AT5G47380, AT5G22070, MSH3, IRX15-L, AT5G67640, AT5G35960, TBL13, AT4G01270, AT3G29037, AT2G18690, AT2G25210, AT5G38300,
AT2G37580, AT3G02060, AT2G40233, AT5G61990, AT5G57570, AT3G18777, AT5G66790, GATA4, AT1G68552, AT5G48970, BSK10, CRCK1, CDF3, AT2G40360, NP3, AT1G43245, TBL45, AT2G43850, AT2G05590, AT5G05820, CYP708A3, AT2G28085, AT3G29330, AT5G58410, AT1G13370,
AT2G43150, MAPKKK17, RABH1a, AT5G56050, AT3G05990, AT1G23880, GCL1, AT4G19410, 4CL3, ABCB13, AT1G22410, AT3G46911, emb1997, AT2G04235, ICK5, HDG11, AT5G42060, AT5G07950, AT4G36245, emb1692, bZIP2, MPK19, AT3G07250, SCN1, AT5G64110,
CEP3, TAF2, MEE50, AT2G31585, AT2G03990, ERF8, CNGC5, EDA3, RAD52-2, AT3G08840, AT3G23090, AT4G01400, AT4G20325, AT4G21890, AT5G50011, GLIP1, HA3, UBP13, AT1G08800, AT4G08110, AT4G16500, WOX1, SHM4, GDH2, AT1G49580,
PEX12, AOP3, AT1G12330, AT1G69680, MIR844, AT1G24160, CPK32, CYP71B5, FDM3, AT2G40400, ICME-LIKE1, JAR1, AT1G80120, PRXR1, AT1G04660, AT4G18380, CcdA, AT1G12380, AT5G47420, AT2G40280, ILR2, AT1G08180, SOB5, UNE17, AT5G38314,
PP2C52, G2484-1, OFP16, MIR825, OBP1, NADP-ME4, FEI2, AT4G33666, LYK3, KDTA, AT4G33150, AT4G07950, BGLU1, TRM25, AT4G01810, AT2G20784, AT2G24800, AT2G04680, XERICO, PUP4, AT2G41810, AT1G03220, PTR1, SULTR3;2, AT1G49750,
JAZ10, SVR7, AT2G04090, GATA9, OPT8, AT1G14780, KCR2, AT3G13672, FCLY, AT4G10520, AT2G21840, AT3G26080, AT1G30720, AT4G19950, AT1G04680, AT2G32490, AT3G24480, AT2G36110, DRT102, BGLU45, AT1G11125, AT4G06650, AT2G38730, AT2G22590, AT1G32975,
AT4G15650, AT3G42800, AT3G55420, AT1G29760, PP2CG1, GAD2, AT5G03380, AT3G14120, AT4G16680, XTH6, FATB, AT5G45880, AT1G69050, SBT1.3, NAC2, ASL9, AT1G22100, NAXT1, AT1G05135, AT4G03260, MES9, DGK1, ATG8E, MAN5, AT2G42660,
AT5G11070, AT5G56890, AT2G34300, AT4G11270, AT2G22280, ZF14, GIK, AT3G16350, AT5MAT, CAT5, PEX6, SLD2, AT2G46535, AT5G18370, AT5G42860, AT5G27870, AHL20, AT3G14870, AT3G25030, MEK1, AT3G07000, THFS, ARF2, WSD1, MCM2,
NTL9, AT5G48480, RKP, TRM33, AT3G06590, FLS1, AT4G28330, RPL24A, AT5G46900, AT5G14370, AT2G38590, AT3G25060, AT3G02250, AT2G37810, CPL3, WRKY11, AT5G04420, AT5G05790, EB1C, ENODL8, ANNAT1, AT4G16980, AT1G73875, SULTR3;1, AT5G22690,
AT1G17270, TRM22, HB24, 2-Cys Prx B, AT1G76940, AT2G45820, AT1G56423, KIN1, MEE31, AT1G78095, AT5G49790, AT5G09975, AT5G51490, AT4G18300, TPR12, AT4G08580, AT5G44320, UBP1A, ChiC, AT2G38520, AT5G13210, AT2G27580, AT5G49920, AT5G57070, AT2G17300,
RING, NRT1.6, AT2G34970, UBQ7, BLH3, PLAT2, OVA4, AT3G18880, AT4G14930, AT1G16810, GRP9, AT1G04480, AT3G41979, AT1G11100, AOX2, NIMIN1, EDA6, AT1G68220, FLA2, AT1G77405, HL, AT1G29100, AT2G41710, ATCSLA09, AT3G27410,
AT1G27470, AT5G08580, AT5G46870, AT3G51660, AT3G24530, ILL6, SCL5, AT5G43870, AT5G65615, MCT1, AT2G41178, AT3G19540, AT3G19460, AGP41, AT3G07760, PDF1.4, AT5G63370, AT3G22510, AT1G28540, TH9, AT3G48600, AT5G56865, AT1G54095, AT1G52270, AT5G40450,
AT5G06165, AT4G29030, HERK1, AT4G25620, AT1G69100, CESA2, AT1G80580, AT2G24530, MAPR2, ERD1, MYB14, AT1G14455, AT4G32330, ASPGB1, AT2G28810, AT3G54802, AT3G09060, AT5G11580, AT4G17470, AT4G29780, AT3G18950, AT1G75580, ERF53, YAB3, AT3G52055,
AGP6, AT1G11930, AT1G10690, AT3G45965, AT5G13360, KPHMT1, APS2, CHAT, AT3G18535, AT5G10630, AT4G33905, LBA1, AT3G63020, NEK3, AT5G34790, PUB9, AT3G57420, AT3G12950, AT4G12650, ALE1, AT2G37020, AT5G01910, AT5G40540, AT2G14830, AT5G61570,
COX17, AT4G17587, AT3G48550, HSFB2A, RLP27, AT5G57340, AT3G52740, AT4G12410, AT1G68568, AT4G35320, AT1G76240, AT1G36150, PUB15, PRK6, FAD8, MCM10, AT4G17800, RECQ4A, AT1G05030, AT3G55690, AT3G16330, AT1G55210, AT3G42950, AT5G28500, AT3G10439,
CKS, PRA1.B2, AT1G77500, AT2G33550, WDR55, AT3G47800, AUL1, AT5G08060, AT5G51420, AT4G37920, EMB1968, AT1G02391, AT5G42850, AT5G01780, AT5G01740, AT3G25720, XTH4, AT1G29160, AT4G00755, IBR3, AT5G02540, RD2, AT1G64385, AT1G63310, AT5G63410,
AT2G13830, CNI1, AT5G56990, AT5G39970, GSTU20, AT3G55485, AT2G25697, AT5G62280, AT4G25660, AT3G57400, AT4G38090, AT3G19660, AT4G37550, AT1G12423, AT5G18710, AT1G24530, AT5G18540, AT3G52470, AT2G23690, TPPI, AT1G02710, AT1G19397, AT2G43018, AT2G47410, AT3G21320,
PHT4;2, GH9B18, HB25, AT1G32190, AT3G50860, AT1G69030, REF6, AT3G58270, AT2G45434, ATPC2, PDV1, AT3G29788, TSK, AT1G23180, GLC, HB-3, AT5G18610, ARR4, ABCG33, Toc90, ATPMEPCRB, AT3G27809, SUN1, AT1G62870, AT1G29790,
ABR1, AT3G53830, DEG1, AT2G04510, RRP4, MLP328, AT3G05910, NAC050, DGL, AT4G10530, NHD1, AT3G02640, AAO3, AT1G80180, AT1G55760, AT3G17130, SCRL23, DIC3, AT3G14430, AT4G23432, AT3G48030, AT1G67570, AT4G28800, AT2G41870, AT2G27480,
AT1G04430, AT1G75360, AT2G15300, CYP81D2, AT2G40450, EBP, AT5G33280, AT4G14310, GSTF10, CRF6, AT5G49710, AT5G24990, AT1G04800, AT5G16160, AT2G45180, scpl18, CYP76C2, AT1G44224, AT2G28507, FKBP13, AMR1, iqd32, AT5G58900, AG, AT1G23170,
CYP724A1, AT2G01720, GPAT7, IDD11, AT5G03590, AT2G34540, AT1G61093, IMS2, OFP12, AT1G10652, RTNLB13, AT5G60840, AT3G01490, TPS12, PAP21, PIN1, AT2G20320, AT5G63170, AT3G11770, AT1G35570, AT1G32630, P1R3, ASA2, EMB2771, LRL1,
MIR157c, PAI2, AT3G58820, MRH2, RAD9, SBT4.12, OMT1, AT1G27170, ATTPS6, AIG2L, ACT1, BAG1, AT1G79570, AT5G38100, AT2G02780, TRM15, AT1G53210, AT5G15620, AT5G46600, RCAR3, AT1G79170, AT5G54855, RKL1, AT2G43445, HON5,
AT5G40000, EDA11, FER1, YUC5, AT2G47720, AT4G35910, AT1G70630, AT2G29030, AT2G42835, AT5G47860, ABCI16, AT4G39590, AT1G55450, AT4G38020, AT4G22360, AT5G62580, PERK15, AT1G47280, HSP60-2, LGT8, AT2G44830, AT1G62333, AT1G17630, AT2G43465, AT1G66180,
AT1G64620, PRA1.E, APRR4, LHT2, CRT1b, AT3G47400, FLA20, RABA5b, SSP5, AT1G53200, AT5G62340, RTNLB3, AT2G37470, NKS1, NGA2, AT5G25360, AT2G20740, AT5G60250, AT5G37160, CPSF73-II, AT1G73350, AT1G47350, HK3, AT2G17050, AT5G44570,
CARB, AT1G75880, AT5G01890, TRP1, NEK6, AT3G14220, AT3G06750, MC8, AT3G18170, GALS3, HSP17.4, AT1G66090, AHL1, AT3G09580, AT5G04680, AtIPCS2, WUS, RLP15, AT3G52680, SR1, GLYI8, AT5G62330, AT1G03830, AT1G21660, NAC060,
AT5G65650, PAD2, PGA4, PRHA, AT3G58860, AT5G60080, AT2G35387, AT5G43690, CHR1, EXLA3, CDI, AT1G21475, AT5G07570, CDT1, AT1G11090, AT3G21460, AT1G60525, G6PD2, AT3G18670, AT3G07210, AT1G20132, TRM10, AT3G50940, IQD24, LBD38,
AT1G58400, PHT1;8, AT3G26950, AT1G35830, CRF12, PUP14, CYP51G2, PCS1, CYP707A1, TTL3, AT5G63130, LUP1, AT1G11210, AT1G22350, AT3G19550, p24delta5, AT3G29773, SUC1, AT2G45460, AT4G36195, AT5G53260, COBL11, UMAMIT11, DRNL, AT1G02305,
HDA6, AT3G26235, RALFL34, AT2G24696, AT1G13605, WAKL3, SVR1, AT2G38630, AT1G54740, AT5G02280, AT1G29040, AT2G01250, NPL41, AT4G17100, AT3G08920, AT5G49665, AT3G13040, AT1G56540, AT3G54940, GATL7, AT1G31720, AT3G45256, AT3G60760, AT4G21363, SS3,
AT4G28380, AT1G22290, AT4G15120, AT5G27310, AT1G08050, SAR1, AGO10, AT3G03240, AT2G14045, AT2G23540, AT1G73610, GlcNAc1pUT2, AT5G01595, AT4G10270, AT3G43690, AT3G22968, AT2G38030, MGT7, CER3, AT5G26630, Nek7, PDC3, AT5G60990, ZW9, AT5G01160,
ECR1, HKL3, UCP5, AT1G49250, AT1G03620, UBL5, AT5G17930, AT1G68270, AIR9, AT4G26365, AT3G14240, NAC048, AT3G27400, AT3G55470, MCM4, AT5G05750, SK32, AT4G34480, AT1G16230, AT2G40230, AT3G18250, AT4G24760, SRF8, AT5G17830, AT5G54720,
PIP5K2, ATCSA-1, C4H, AT3G23760, AT2G25760, MIR171b, AT5G21940, LOL1, AT5G50150, RRG, FIP1, AT2G20790, LTL1, DGK7, AT5G22100, BMY3, AT5G55570, AT1G06720, LOG9, RIC3, AT5G22150, emb2444, NRT2.7, AT3G23770, AT5G60070,
GIS2, MPK11, AT1G69950, WIP3, AT1G64290, AT1G79030, AT1G34510, AT1G33811, THH1, PUR7, AT4G05523, AT4G00160, CYCJ18, MYB22, AT4G11950, ICK1, AT3G50925, FRI, NHL2, JAZ3, AT1G27921, LGT9, FLS3, AT3G54450, TOM2A,
AT3G04840, CLPS5, DCP5, AT5G65660, AAO2, AT1G79600, AT1G61415, ARI7, AT2G36970, AT5G21100, AT2G05753, GDU5, AT1G34575, AT1G76870, EHD1, WRKY49, AT5G46874, VPS11, GATA12, BPA1, AIL6, AT1G51410, AT5G01790, DFL1, RHL1,
3xHMG-box1, CPK4, AT4G35025, AT3G48450, AT1G48650, AT1G53400, AT1G69252, AT4G10030, NIP5;1, XIA, AT5G61710, CEN2, RALFL24, AT3G17920, AT2G33705, AT1G68570, VAP27-2, AT1G76970, TPS8, ZAT6, AT1G20490, AT3G06145, AT3G09030, AT2G22905, LTP2,
PRF5, CHX25, RSW3, AT4G23520, MTHFR2, AT5G24316, AT1G54890, BBX12, AT3G14800, YUC2, AT2G20590, AT1G32763, SERAT1;1, TINY2, NET1B, CEL3, AT3G26612, MAP70-2, AT3G11285, AT5G09880, ARF19, AT2G42220, AT5G07770, SHM1, AT5G59732,
AT4G34090, AT2G21230, ROF1, AT4G38405, AT4G03470, AT3G08680, AT1G23300, LEA14, VIIIB, APK2B, AT5G44220, AT2G41380, AT1G54860, AS2, SPA2, AT2G41750, ZCF61, SCP2, UGT87A2, FBH4, ROC5, IPT8, RBL3, AT3G31425, AT1G77932,
AT4G11870, HVA22D, AT5G62770, PyrD, AT4G32090, IBR10, AT2G15320, MCT2, sks17, AT3G25960, TIM50, AT5G36210, AT3G53400, AT2G15980, AT1G30730, RPL3B, AT1G16630, AT5G44660, WPP2, CINV1, PHO1, KNAT5, CPR1, ABCG18, AT4G32190,
ANTR2, ATX1, IPT2, AT5G05965, AT4G40070, AT4G23080, AT5G39370, AT5G40310, MOL1, AT4G18670, UBC13, RABA5E, AT2G23118, AT2G32070, AtHB23, ATGLR1.2, AT3G55810, RIN3, AT5G04170, AT1G33320, HCA2, AT3G56370, AT5G59990, AT5G18220, AT4G26830,
AT2G46690, AT4G29090, AT3G07120, AT4G28480, YUC7, RTFL1, AT3G17120, AT5G56220, AT5G60710, CB5-A, UMAMIT7, AT5G23950, AT1G45010, AT5G14860, AT1G76670, AT5G36100, AT4G10370, AT1G22910, AT2G01080, AT3G19320, SGP1, AT5G65205, AT5G19250, AT2G24681, AT4G04120,
AT3G17080, VGT1, AT5G08540, AT1G54660, AT5G63100, ALA2, AT4G32250, TPS21, AT5G53905, GalAK, AT5G51800, AT1G78260, AT3G02280, RAB11c, AT3G57120, PMH2, RPT1A, TRM4, AT4G16450, AKRP, AT1G73860, AT3G28330, AT4G39780, CRF1, AME3,
AT3G27025, AT3G09870, MAC3A, AT3G01880, AT3G11560, MAN2, AT1G22720, NIC2, IAA5, GORK, CRF4, ROS3, NAC100, AT2G42920, SEP4, AT3G51750, AT3G03670, MYB65, CYCB2;3, AT5G44575, AT3G13510, MEE15, AT1G21480, TIC55-II, AT5G65480,
AT2G48020, AT3G27250, GAE6, RAC3, AT1G77800, AT5G26680, AT5G57770, AT3G13900, GPAT6, AT1G55221, AT3G62260, AT5G15700, AP2, LACS1, LEA4-5, CLE5, AT4G30780, AT1G32470, AT5G59360, AT4G30370, HLS1, AT4G19750, AT5G13340, AT3G60110, RPS1,
MYB56, BBX31, AT2G23100, ADPG1, CKX4, MCCA, AT3G52630, RSZ22, AT4G34750, AT1G19835, AT5G44080, SNRK2.5, AT5G20870, AT4G07825, AT5G12460, AT2G27130, AT5G41460, AT1G80500, AT2G28130, AT3G43220, LARP6b, AT2G41610, AT1G34200, AT4G08093, AT5G64735,
AT4G37660, AT1G67900, AT1G36210, AT2G26120, PDE338, CYP76C1, AT1G04445, AT2G02060, CAK1AT, UPM1, AT3G01170, FLA17, MES5, MRPL11, AT2G36130, AT4G37250, GLX1, XDH1, GH9B7, EMB1303, AT2G17695, AT2G28120, TFIIB, MEE23, CUC2,
AT3G04890, AT1G12250, STH, AT5G56100, AT4G37420, AT3G19340, RLK1, TRY, AT2G28080, AT3G15280, TCP1, AT2G20100, CYP86A4, AT5G55270, AT4G39360, AT5G44350, SKS6, AT1G34110, AT4G03600, AT3G13800, MYB108, MDHAR, AT1G01180, AT1G07270, AT3G60238,
AT3G17430, SOT12, AT4G20190, RBP31, EMB3135, AT1G31990, AT5G24430, LUG, PUB38, NIP6;1, AT5G52890, ECI1, AT2G20110, AT3G17710, LCR31, AT3G01325, AT5G40470, AT2G31670, HOL2, GGP1, AT5G62350, AT1G59970, CLE41, AT5G16040, AT1G14390,
AT5G62660, AT5G49600, YLS2, AT1G75710, AT5G15070, AT5G43410, TET9, AT1G68040, bZIP5, AT3G29240, PUB43, AT3G43270, KCO6, AT5G65290, AT2G17930, PUB12, AT4G06744, AT2G28590, LYK4, AT4G34960, AT5G11416, AT1G32172, AT4G27875, RMA1, AT3G16780,
MYB54, AT3G54290, AT3G62820, AT1G73940, AT5G04690, AT1G61750, AT5G05830, TPK4, PEN2, P1R1, DEAR2, BBX30, AT2G20920, AT2G30050, AT2G39980, PMT2, UGT71B6, AT3G07150, AT5G50860, QUL1, AT5G01980, SLY2, AT5G12920, COL3, AT5G65990,
AT5G04810, AT5G24155, AT3G18500, AT5G20820, AT2G42230, AtRZ-1c, AT5G55410, AT3G48460, AT1G24330, AT4G31250, SAM-2, GH3.4, AT4G22505, AT1G55360, PUM4, AT3G22057, AT1G25472, AT1G58265, AT4G17840, VPS46.2, AT5G35460, TOM3, AT1G53540, AT5G50020, AT5G55070,
WNK1, MUR3, TT7, AT5G58680, AT4G36010, EGL3, AT3G13440, AT1G52342, MEE51, Cpn60beta3, ENODL19, AT3G05130, TBL27, AT5G22490, XTH20, AT1G35110, FYD, MIND, AT3G52105, TCP11, NCRK, SVB, AT1G11550, LURE1.2, AT3G04970,
TGA7, AT1G02810, AGF1, AT1G49650, ATKRS-1, AT4G27720, LTP4, ECT6, GDAP1, WDR5a, AT4G23760, CYCP3;2, MAT3, ICS2, AT3G19920, AT3G15534, AT3G56140, IGPD, AT2G01970, AT1G05370, AT4G26480, ARC5, AT1G30340, SD1-29, RBP45B,
AT5G27345, RKF3, AT2G45730, RR22, AT3G25260, AT5G19740, YUC6, AT3G24710, DAA1, AT4G01240, WES1, SVP, AT5G23235, AT1G15430, AT2G25430, AT3G29156, TOE3, AT3G06410, AT4G18540, TCP17, AT2G01008, Cpn60alpha2, AT1G45688, AT2G01640, AT3G02010,
AT2G13440, AT5G40790, AT2G31218, AT1G47655, AT4G33770, AT1G26860, AT5G45715, AT1G04425, AT3G04140, AT4G29690, SPA3, AT5G05330, AT5G13260, AAR3, AT1G32890, AT2G38870, iqd21, AT4G19220, PAO3, RNS1, SRC2, AT2G19180, RAV2, AT1G27020, AT1G22030,
AT1G44890, RCI2B, AT1G19000, AT5G48655, AT1G02550, IQD20, RTFL4, AT4G19980, AT5G19630, CYCD3;1, AT2G43235, MCM9, CLE16, AT5G18460, WRKY28, GBF1, AT5G19090, MIR157a, AT5G49138, AT3G25725, AT5G39785, AT1G62520, VFB1, JKD, BGLU3,
AT5G08360, AT3G57540, AT5G08390, AT2G18162, RL6, CAF2, AT2G39750, BETA-VPE, MSI2, CUC3, AT1G26650, WRKY3, AT1G28610, AT1G09750, NAC13, AT3G15520, AT4G13220, AT1G18745, PLP5, AT1G44191, ASML2, AT1G23510, AT2G12462, AT1G78010, SPDS3,
ATBET12, CYP96A5, BGLU15, ACHT3, JAG, TCP4, GSTU23, AT1G20990, AT1G01225, NCED6, NHL3, AT1G76954, AT5G67000, ENODL9, AT5G11930, AT3G44450, SCRL20, AT2G44630, AT5G02970, AT3G05610, AT3G15640, AT4G23090, MPK4, ASAT1, AT5G61280,
MEE26, AT4G34500, DOX1, TET6, AT4G12065, TSD2, KAT1, PGR7, AT3G44425, AT1G64700, IDD4, PAD3, AT2G42550, PEN3, AT1G76050, AT4G02010, ETC1, BRG3, AK-LYS1, AT1G79620, SETH6, AT1G53070, XYL4, AT3G11591, AT3G11320,
AT2G23390, AT5G61520, ML5, AT1G26771, AT5G63930, AT4G21520, IAA30, AT3G22800, AT5G47570, AT1G23560, AT5G10710, AT5G06590, GONST2, AT1G30090, GAF1, AT4G11876, DOF2, ABCA5, HAT14, AT3G51180, AT1G29730, AT3G01860, AT4G29110, CSP41A, AT3G05905,
TEL2, AT1G64380, AT3G16370, ZIP1, AT5G37980, FLA7, AT2G38260, AT4G11290, AT1G11360, BAM1, AT2G05812, AT1G08165, AT1G68330, GATA10, CPK16, VFB3, AT5G53220, AT5G60190, AT1G31790, AT1G03910, AT4G20820, AT1G06340, FBA2, AT3G13686, AT1G50270,
AT1G02380, AT3G53402, CYP78A5, MPK20, AT3G55720, AT3G10080, AT1G48340, AT1G71490, AT5G61290, AT1G31240, IQD19, AT2G36520, JP630, MIR777, ALMT9, DWF4, AT2G47890, IAA33, AT3G21300, GTE2, AT3G07565, CYCD7;1, LTPG2, AT3G21290, AT3G03890,
THO5, AT1G21060, PTAC9, PUT5, FDH, AT3G24240, PHYA, SGT1A, AT2G24310, AT4G36660, SDP6, AT4G00530, AT5G65130, AT2G12646, AT5G64480, AT1G75000, AT1G13350, AT3G59052, AT3G13845, AT5G64320, AT1G50050, AT5G11700, AT1G63350, AT5G54990, AT3G60380,
PPX1, AT5G09620, AT5G27470, CRCK2, AT4G38900, AT4G13110, AT1G50450, AT5G49525
